Compound: PNU 282987
Species: Homo sapiens
Database: Probes & Drugs

Targets (8):
- ALOX15 (arachidonate 15-lipoxygenase): biochemical pActivity 4.6
- CHRNA7 (cholinergic receptor nicotinic alpha 7 subunit): agonist; biochemical pActivity 7.58; cellular pActivity 7.25
- HTR3A (5-hydroxytryptamine receptor 3A): biochemical pActivity 5.78; cellular pActivity 5.34
- HTR3B (5-hydroxytryptamine receptor 3B): biochemical pActivity 5.78; cellular pActivity 5.34
- HTR3C (5-hydroxytryptamine receptor 3C): biochemical pActivity 5.78; cellular pActivity 5.34
- HTR3D (5-hydroxytryptamine receptor 3D): biochemical pActivity 5.78; cellular pActivity 5.34
- HTR3E (5-hydroxytryptamine receptor 3E): biochemical pActivity 5.78; cellular pActivity 5.34
- TSHR (thyroid stimulating hormone receptor): biochemical pActivity 6.0
